Organism: Gallus gallus
Source: Gene Ontology annotations
Aspect: biological process
Evidence codes: IBA biological aspect of ancestor; IEA electronic annotation

Genes annotated directly (1):
- GPR137B (G protein-coupled receptor 137B): involved in, IBA

Genes annotated directly: involved in, IEA (4):
FBN1, GPR55, LRRC17, TNFAIP6

Further genes annotated to more specific terms (2):
- LOC419074 (F-box/WD repeat-containing protein 7)
- FBXW7 (F-box and WD repeat domain containing 7)

GO term: negative regulation of osteoclast differentiation
Any process that stops, prevents, or reduces the frequency, rate or extent of osteoclast differentiation.
Identifier: GO:0045671
Synonyms: down regulation of osteoclast differentiation; down-regulation of osteoclast differentiation; downregulation of osteoclast differentiation
Parent terms: is a negative regulation of myeloid leukocyte differentiation; is a regulation of osteoclast differentiation
Regulates: negatively regulates osteoclast differentiation
Child terms with annotated genes: negative regulation of osteoclast development (3)
